aspirin triggered resolvin D biosynthesis
Homo sapiens, HumanCyc, ConsensusPathDB

Genes (2):
- ALOX5 (arachidonate 5-lipoxygenase)
- PTGS2 (prostaglandin-endoperoxide synthase 2)
